Organism: Homo sapiens
Source: Enrichr library Rummagene signatures
Set type: gene sets mined from supplementary tables of open-access papers
Resource: https://rummagene.com/

Labelled down (519):
NGFR, ING2, MKI67, EIF4A2, SYK, ABCB1, H4C15, SRM, SUMO3, GAS2L3, RELA, TRIM9, PTK2B, POLH, CAPN1, PGR, BCOR, RHOA, USH1C, SELE, HIC2, BACH2, S100A14, CAMK1, TUBB4A,
MMEL1, CIAO1, LILRB5, CEP164, TUBB2A, NOTCH1, SNRPD3, LGALS9B, LRRC55, GLRX2, F11R, PLEKHH1, LILRB1, H3C15, TCF21, MAGIX, ELOB, HLA-DQA2, CARM1, CYP2A13, LILRA1, CST6, LILRA3, PARD3, PRELID1,
PAXIP1, MAP2K5, CENPE, FBXO44, RBM46, SLFNL1, ADCY5, UNC5C, CSF3, LGALS9C, KLHL3, NCKAP1L, KDR, CPB2, ATP7A, ETV6, H3C2, ENPP6, H4C11, RALYL, GRIA2, PPP2R1A, DDX3X, TRAF2, USP5,
ACAT1, TNFSF18, SDC3, GPAM, ECT2L, GRM1, NEBL, EPHA1, H4C2, GUCA1A, ADAM19, PARP1, TBK1, DOCK8, TRIM24, KMT2C, NEDD8, DUSP8, S100A2, CALM1, PCDHA4, IL6ST, SETBP1, H4C16, HGFAC,
AOC1, HDAC6, TOPBP1, ATP4A, NCS1, CDK4, EPS15L1, SH3GLB2, RB1, WDR75, JPH2, H4C5, TSG101, ZIC1, TICAM1, EPHB2, UGP2, ACACA, CDKN2C, EGR3, PLK2, APOC1, NDST3, RNF7, HDAC1,
DDX19A, MOB1B, HES1, ANKLE2, TF, INPP4A, RPS6KB1, SLC25A11, LILRA4, ZEB2, S100A3, FBXW7, KRT5, CASP1, SMURF2, PIK3CA, PRLR, STK24, CLASP1, RAC1, PPIP5K2, SOCS5, CENPA, MRPL11, TXNL4A,
THRA, PTPN11, SOX6, KEAP1, NAA11, LDB1, IL18R1, RORC, ATXN1, PSAP, CR1, PRPF31, AMY2B, RNF41, RABGAP1L, ITGA4, DDX39B, TP53, SOX9, ITFG1, ITGB2, PLEKHH2, EIF2AK2, AKR7L, COL22A1,
EP300, CASP7, CTSD, MASP2, EGFR, AKR7A2, KDM4B, SMAD4, TDRD7, CFHR3, RAB33B, SNURF, RANBP2, ZNF777, H4C6, H3C14, CRABP2, CACNA1B, GATA1, UVSSA, DLG4, DCC, SPOP, CSF1, PLG,
EIF1AY, OXSM, KRAS, H4C14, GUCA1ANB-GUCA1A, STIM1, ATP1A2, TTK, ITGAM, NRAS, MDGA2, CBL, KCNH5, PYHIN1, SOS1, CCND1, AMY1A, POR, PPFIA3, NEIL1, GCSH, AHSA1, PRKCB, SDR39U1, F7,
SPEG, DNM2, OXSR1, MNDA, RAB30, H4C3, PUM1, CTPS1, ACTA2, CNTN2, AMY1C, FLNB, SLC25A4, TNR, CABP1, ATP1A3, DNAJC6, RBBP7, CRPPA, SYT7, RANBP6, CTSL, PTBP2, TUBB2B, VIM,
RBP4, POLM, MAP1B, NSD1, CR1L, PLXNB1, CDK9, UQCRFS1P1, DPP6, CUL1, NONO, SMC1A, AKR7A3, TRPV1, KIF1A, MECOM, KPNB1, KDM5C, LRRC3B, C2, DUSP9, SNX17, MAPK1, PCDH15, HLA-DQA1,
DOCK6, SHROOM4, ETS2, ESYT2, CD81, KIAA0586, SLC25A5, PBRM1, TAF4B, MKX, ZNF664, NCF1B, DLC1, DLX5, DPP4, HASPIN, MAP2K1, FGF9, ADSS1, GNAI3, HDAC8, H2AC12, UNC79, NFE2L2, PLEKHA6,
H4C1, IGFBP3, H2AJ, ITGA1, TTC14, IQUB, NCF1C, ECHDC3, LCMT1, H4C12, DCN, H4C8, CSNK1G1, PCBP1, SNRPN, H2BC5, MZF1, PPARG, WRN, APLP1, RPRD1B, AXIN1, EHMT1, HBA1, PIK3R1,
NCF1, UBE2E2, CUL5, MLST8, SH3GL1, ASMT, TUBA3D, GABPA, H4C4, ITPR2, EEF1G, LDLRAP1, GUCY1B1, H2AC8, MCF2, FGFR3, CREBBP, CCT3, H3C13, ALOX15B, BRAF, AIFM3, ACOT4, IRF3, DPYSL3,
CAND1, ERBIN, SIRT3, PIWIL2, LGALS1, GGA2, RXRA, RBP2, PYGM, SSBP1, ABCB6, THADA, CLTC, DDC, PACSIN3, KCNA3, PACSIN1, RHCG, SNAP29, FKBP14, PTPRR, PTEN, TEAD2, RBMS3, CNOT9,
SLIT2, STARD5, APCS, CTCFL, BAX, PTPN1, FMNL3, TMPRSS11E, FGG, TOX, IFIT1, CDK2, KIT, POLI, MTOR, AMY2A, IL21R, CFL1, COLEC11, H4C13, CFHR4, PDE11A, SYT14, FLNA, ANK1,
SNRNP200, PPP3CA, E2F5, CD300C, CHN2, LCAT, SPON2, ACLY, VHL, PCDHB13, ACP1, TRAP1, RECQL, ADGRB2, SERPINB4, CAPNS1, RNF111, RGS6, MRPL3, RYR2, GRB2, EPHB1, EEF1A1P5, SMAD3, HDAC3,
PECR, IL13RA2, CTSV, UQCRFS1, CFH, PRUNE2, NUF2, H2BC13, CDH1, GOLGA2, VCL, RTL5, SUPT5H, SETD2, AMT, EIF1AX, KIFC1, NME3, ACVR1B, AP5B1, THRB, COPE, TGFBI, CDK8, ARHGAP32,
PLEK, BMAL1, PROCR, EEF1A1, MDFIC, SERPINB3, CRY1, IFNLR1, ITGB1, SORL1, PCDHB8, SLC12A2, ANXA6, LILRA6, PTPRD, CACNA1E, CTLA4, SMG7, SALL3, LHX6, SMARCC2, ACE, PDXP, MYOM1, TUBA3C,
MASP1, PTPRF, CYP2A7, FGF1, LILRB2, H2AC4, LGALS9, CASP6, FLT1, CDK6, NMT1, HSD17B10, PSMB3, LILRA2, FDX1, DOT1L, GPT2, DCLRE1B, RPS6KA3, TH, C3, MGAT1, HRAS, MATN3, IFIT1B,
H4C9, RBP7, SRP9, FKBP5, CYP2A6, CAMK2D, FHL5, LDB2, COL3A1, AMY1B, TBL1XR1, PCBD2, PTP4A1, THBS2, MYO10, INHBA, HBA2, CCL7, HNRNPH2

Gene set: PMC5260099-13073 2016 393 MOESM5 ESM.xlsx-Table S4-Table S4 The Fraction Of Samples Harboring 3D Clusters Per Gene Breaking Down By Residue Class
Study: PMC5260099
